GO term: dense core granule membrane
Species: Macaca mulatta
Database: Gene Ontology annotations
Description: The lipid bilayer surrounding a dense core granule.
Identifier: GO:0032127
Synonyms: dense core vesicle membrane
Parent terms: is a secretory granule membrane; part of dense core granule
Child terms with annotated genes: neuronal dense core vesicle membrane (1)
Aspect: cellular component
Evidence codes: IEA electronic annotation

Genes annotated directly (2):
- ADAM8 (ADAM metallopeptidase domain 8): located in, IEA
- VPS13C (vacuolar protein sorting 13 homolog C): located in, IEA

Further genes annotated to more specific terms (1):
- SYT5 (synaptotagmin 5)
